Gene set: sema4ga
Species: Danio rerio
Database: FishEnrichr library GO Biological Process 2018
Set type: genes annotated to a Gene Ontology biological process

Genes (10):
fscn1a, gna13a, gna13b, mxtx2, nrp2a, nrp2b, pdxdc1, plod3, rac1a, sema4gb
